Organism: Homo sapiens
Source: Enrichr library Rummagene transcription factors
Set type: gene sets mined from supplementary tables of open-access papers
Resource: https://rummagene.com/

Genes (136):
- SBF2 (SET binding factor 2)
- PAFAH1B2 (platelet activating factor acetylhydrolase 1b catalytic subunit 2)
- MON1B (MON1 vesicular trafficking associated B)
- HEATR5A (HEAT repeat containing 5A)
- VPS13B (vacuolar protein sorting 13 homolog B)
- LRCH3 (leucine rich repeats and calponin homology domain containing 3)
- HACD2 (3-hydroxyacyl-CoA dehydratase 2)
- MARVELD2 (MARVEL domain containing 2)
- ZNF407 (zinc finger protein 407)
- BMP2K (BMP2 inducible kinase)
- NCOR1 (nuclear receptor corepressor 1)
- CTAGE1 (cutaneous T cell lymphoma-associated antigen 1)
- RFX3 (regulatory factor X3)
- GLUD2 (glutamate dehydrogenase 2)
- RAPGEF2 (Rap guanine nucleotide exchange factor 2)
- MRTFB (myocardin related transcription factor B)
- JMJD1C (jumonji domain containing 1C)
- ELMOD2 (ELMO domain containing 2)
- ZBED3 (zinc finger BED-type containing 3)
- ZNF592 (zinc finger protein 592)
- RBL2 (RB transcriptional corepressor like 2)
- ZBTB37 (zinc finger and BTB domain containing 37)
- CTTNBP2NL (CTTNBP2 N-terminal like)
- KLF12 (KLF transcription factor 12)
- ROCK1 (Rho associated coiled-coil containing protein kinase 1)
- ATRX (ATRX chromatin remodeler)
- CSNK2A1 (casein kinase 2 alpha 1)
- SLC24A1 (solute carrier family 24 member 1)
- ANKFY1 (ankyrin repeat and FYVE domain containing 1)
- CTAGE9 (CTAGE family member 9)
- FAM120A (family with sequence similarity 120 member A)
- CDC14C (cell division cycle 14C)
- RSPH3 (radial spoke head 3)
- CSNK2A3 (casein kinase 2 alpha 3)
- ERCC4 (ERCC excision repair 4, endonuclease catalytic subunit)
- SHPRH (SNF2 histone linker PHD RING helicase)
- PDPR (pyruvate dehydrogenase phosphatase regulatory subunit)
- NCOA6 (nuclear receptor coactivator 6)
- ZNF426 (zinc finger protein 426)
- SPATA13 (spermatogenesis associated 13)
- PTPRG (protein tyrosine phosphatase receptor type G)
- RREB1 (ras responsive element binding protein 1)
- ATP7B (ATPase copper transporting beta)
- CCDC186 (coiled-coil domain containing 186)
- CTAGE6 (CTAGE family member 6)
- OCLN (occludin)
- CTAGE15 (CTAGE family member 15)
- FAM161B (FAM161 centrosomal protein B)
- USF3 (upstream transcription factor family member 3)
- ZNF689 (zinc finger protein 689)
- PALS1 (protein associated with LIN7 1, MAGUK p55 family member)
- LNPEP (leucyl and cystinyl aminopeptidase)
- AVL9 (AVL9 cell migration associated)
- SPTLC2 (serine palmitoyltransferase long chain base subunit 2)
- SMAD9 (SMAD family member 9)
- NFIC (nuclear factor I C)
- ZKSCAN8 (zinc finger with KRAB and SCAN domains 8)
- ARHGAP5 (Rho GTPase activating protein 5)
- FNDC3A (fibronectin type III domain containing 3A)
- ARL5B (ARF like GTPase 5B)
- CEP97 (centrosomal protein 97)
- FHIP1A (FHF complex subunit HOOK interacting protein 1A)
- REV3L (REV3 like, DNA directed polymerase zeta catalytic subunit)
- B4GALT5 (beta-1,4-galactosyltransferase 5)
- DCAF1 (DDB1 and CUL4 associated factor 1)
- SLC12A6 (solute carrier family 12 member 6)
- NEK1 (NIMA related kinase 1)
- ASXL3 (ASXL transcriptional regulator 3)
- AKAP10 (A-kinase anchoring protein 10)
- CPLANE1 (ciliogenesis and planar polarity effector complex subunit 1)
- PTPRK (protein tyrosine phosphatase receptor type K)
- PARP4 (poly(ADP-ribose) polymerase family member 4)
- SH3D19 (SH3 domain containing 19)
- IGF1R (insulin like growth factor 1 receptor)
- CBX6 (chromobox 6)
- MYCBP2 (MYC binding protein 2)
- WWTR1 (WW domain containing transcription regulator 1)
- ZC3H13 (zinc finger CCCH-type containing 13)
- ERCC6L2 (ERCC excision repair 6 like 2)
- GSK3B (glycogen synthase kinase 3 beta)
- ITCH (itchy E3 ubiquitin protein ligase)
- RAD54L2 (RAD54 like 2)
- CFAP97 (cilia and flagella associated protein 97)
- NUP160 (nucleoporin 160)
- QSER1 (glutamine and serine rich 1)
- MIA2 (MIA SH3 domain ER export factor 2)
- CDC14B (cell division cycle 14B)
- BBX (BBX high mobility group box domain containing)
- TM9SF2 (transmembrane 9 superfamily member 2)
- GNL3L (G protein nucleolar 3 like)
- GLUD1 (glutamate dehydrogenase 1)
- UNC5D (unc-5 netrin receptor D)
- FAT1 (FAT atypical cadherin 1)
- DYNC1H1 (dynein cytoplasmic 1 heavy chain 1)
- STT3B (STT3 oligosaccharyltransferase complex catalytic subunit B)
- TOGARAM1 (TOG array regulator of axonemal microtubules 1)
- PLEKHA7 (pleckstrin homology domain containing A7)
- FTO (FTO alpha-ketoglutarate dependent dioxygenase)
- SIK2 (salt inducible kinase 2)
- CNOT6L (CCR4-NOT transcription complex subunit 6 like)
- CTAGE8 (CTAGE family member 8)
- NIN (ninein)
- SHROOM4 (shroom family member 4)
- PUM1 (pumilio RNA binding family member 1)
- YLPM1 (YLP motif containing 1)
- ZNF354C (zinc finger protein 354C)
- ZNF585B (zinc finger protein 585B)
- LONRF3 (LON peptidase N-terminal domain and ring finger 3)
- RNF168 (ring finger protein 168)
- VPS13C (vacuolar protein sorting 13 homolog C)
- MSI2 (musashi RNA binding protein 2)
- ADAT1 (adenosine deaminase tRNA specific 1)
- CTAGE4 (CTAGE family member 4)
- TBC1D5 (TBC1 domain family member 5)
- ZNF585A (zinc finger protein 585A)
- MINDY2 (MINDY lysine 48 deubiquitinase 2)
- TMPPE (transmembrane protein with metallophosphoesterase domain)
- GPC6 (glypican 6)
- AP1G1 (adaptor related protein complex 1 subunit gamma 1)
- CSRNP3 (cysteine and serine rich nuclear protein 3)
- HAVCR1 (hepatitis A virus cellular receptor 1)
- AFF4 (ALF transcription elongation factor 4)
- IDE (insulin degrading enzyme)
- CAMSAP1 (calmodulin regulated spectrin associated protein 1)
- STOX2 (storkhead box 2)
- DGKH (diacylglycerol kinase eta)
- ZNF880 (zinc finger protein 880)
- FITM2 (fat storage inducing transmembrane protein 2)
- BRD3 (bromodomain containing 3)
- CHD6 (chromodomain helicase DNA binding protein 6)
- NF1 (neurofibromin 1)
- GATC (glutamyl-tRNA amidotransferase subunit C)
- UGT2A3 (UDP glucuronosyltransferase family 2 member A3)
- CLIC4 (CLIC family member 4)
- ZNF791 (zinc finger protein 791)
- RPS6KA6 (ribosomal protein S6 kinase A6)

Set: PMC4729482-pone.0146505.s004.xlsx-Sheet1-AR Associated Genes Identified In pRCC Not ccRCC AR
Study: PMC4729482
